# HOG1

Organism: Saccharomyces cerevisiae
Source: YeastEnrichr library PPI Hubs BioGRID 2018
Set type: interaction partners of the named gene

Genes (256):
ADA2, ALD6, RPL42A, DPB2, RPD3, RPS21A, UBP3, MPT5, NUP82, BCK1, STE50, AIM21, SPT8, KRE28, HOM2, CPS1, NUG1, YHM2, RPN7, RPS12, SHO1, RGC1, MBP, TSA1, SIP2,
OLA1, LEU4, MSN2, CIP1, CHS5, RPS3, NHP6A, TPS3, SSK2, GIS2, BMH2, ARO1, STH1, SEC23, NUP84, CCT7, NUP188, SAM1, PFK2, TSL1, ASK10, EAF1, URA2, PTC1, MSA1,
PHO84, RPO21, RTN1, HOG1, SIN4, SAC1, ROD1, RVB1, VPS13, ALD5, SFL1, PPZ1, RET2, SMP1, CYR1, NUP1, TCP1, AKL1, BAT1, SPT5, BFR1, RTG3, SPT6, CDC45, ILV6,
FRA1, RPS11B, RPN10, RPC40, ESA1, RPS11A, HRP1, ERG27, STE7, CDC7, THP1, NUP2, FAA4, NUM1, FUM1, PTP3, CDC19, RSC9, FKS1, ILV2, HHT1, TRK1, HIS4, TPK3, KIN28,
GLT1, CKB2, ERG1, RPT1, NUP60, REG1, YAR010C, LIA1, RPL14B, RPN11, SBH2, DST1, BOI1, PAN1, VPS9, VTC4, SSA2, MRC1, VAS1, CCT3, CKA2, SRO77, TRM1, NHA1, SUP35,
RPS22B, ILS1, ARF1, PGM1, ART5, PTC2, NOB1, RPS18A, SFB3, NSR1, RPC10, DHH1, SES1, WHI5, PAF1, GPD2, RPS22A, RPS5, RCK1, SEC27, KES1, RPS1B, SIC1, AHP1, TIF35,
PET9, HHT2, NOP7, SSB2, SPT21, SPT4, RPC82, HMG1, CKA1, CMD1, NTH1, SPT3, SCS2, GAL11, HOT1, GLN1, NEW1, DPS1, ABF2, ADO1, HSL1, GET2, STO1, YPD1, MCM4,
PRO2, SPT20, FAS2, RPS18B, GAL83, KIC1, LEU1, TRP5, CCS1, ACP1, RPT5, DSK2, SKO1, SCP160, OLE1, TIF4632, ARE2, CDC37, YPR137C-B, ERG4, HSP82, TOD6, ERG11, GLY1, RSC3,
HFI1, SFA1, YLR257W, SLN1, STE11, NSP1, VMA2, TUP1, BGL2, PRS3, SUP45, ERG13, DBP2, DOT6, CHA1, CRM1, RPN9, TEF1, NMD5, HSP104, AFT1, GCD11, RTG1, BUL1, DPM1,
GIP3, CAM1, RNA1, KRI1, FAS1, IDH1, ADH3, VMA1, PSF2, PEF1, PTP2, BCK2, TOK1, FUR1, TDA9, CCT5, SSA1, PBS2, BOI2, GCN1, FPS1, KAR2, SCH9, CCR4, ADE17,
RCK2, TEF4, BAT2, COP1, PFK1, ADE6
